microRNA set: Primary Focal Segmental Glomerulosclerosis FSGS
Species: Homo sapiens
Database: miEAA, miRPathDB WikiPathways mature

microRNAs (47):
hsa-miR-1-3p, hsa-miR-124-3p, hsa-miR-126-3p, hsa-miR-1298-5p, hsa-miR-138-5p, hsa-miR-145-5p, hsa-miR-146a-5p, hsa-miR-152-3p, hsa-miR-155-5p, hsa-miR-1909-5p, hsa-miR-199a-5p, hsa-miR-200b-3p, hsa-miR-200c-3p, hsa-miR-22-3p, hsa-miR-221-3p, hsa-miR-222-3p, hsa-miR-222-5p, hsa-miR-29a-3p, hsa-miR-29b-3p, hsa-miR-302b-5p, hsa-miR-302d-5p, hsa-miR-30a-5p, hsa-miR-3191-5p, hsa-miR-34a-5p, hsa-miR-34c-3p,
hsa-miR-34c-5p, hsa-miR-3605-3p, hsa-miR-365a-3p, hsa-miR-422a, hsa-miR-449a, hsa-miR-4505, hsa-miR-4512, hsa-miR-4535, hsa-miR-4720-5p, hsa-miR-4799-3p, hsa-miR-506-3p, hsa-miR-515-3p, hsa-miR-519e-3p, hsa-miR-542-3p, hsa-miR-5588-5p, hsa-miR-5787, hsa-miR-6124, hsa-miR-625-3p, hsa-miR-645, hsa-miR-654-3p, hsa-miR-6821-5p, hsa-miR-6842-3p
